Relations of Homo sapiens YJEFN3 in curated interaction databases, through Pathway Commons

YJEFN3 interacts with FEM1B (BioGRID) [PMID 33961781]; HNRNPL (BioGRID) [PMID 28611215]; HSPA8 (BioGRID) [PMID 33961781]; MAGEE1 (BioGRID) [PMID 33961781]; METTL2B (BioGRID) [PMID 33961781]; NBEA (BioGRID) [PMID 33961781]; PSMB8 (IntAct/BioGRID) [PMID 32296183]; PSMD14 (BioGRID) [PMID 30745168]; UBR3 (BioGRID) [PMID 33961781]; ZNG1C (BioGRID) [PMID 33961781].